GO term: defense response to virus
Species: Xenopus tropicalis
Database: Gene Ontology annotations
Description: Reactions triggered in response to the presence of a virus that act to protect the cell or organism.
Identifier: GO:0051607
Synonyms: antiviral response; defence response to virus; defense response to viruses
Parent terms: is a defense response; is a response to virus
Child terms with annotated genes: suppression of viral release by host (1); antiviral innate immune response (17)
Aspect: biological process
Evidence codes: IBA biological aspect of ancestor; IEA electronic annotation; ISS sequence or structural similarity

Genes annotated directly (1):
- agbl5 (AGBL carboxypeptidase 5): acts upstream of or within, ISS

Genes annotated directly: acts upstream of or within, IEA (104):
trim39l, LOC116407504, stat1, LOC100495722, trim21, LOC100488000, LOC101734678, LOC116408237, XB5836359, LOC100495885, LOC116408234, LOC100493468, trim27, LOC108645161, LOC101734035, LOC100329164, XB5765006, XB5836481, LOC100496627, LOC100495443, LOC101731211, LOC101732446, mid1l2, LOC100492977, LOC116408241,
XB5759442, XB5772270, LOC100489697, LOC101730950, LOC101730417, trim25, LOC116408235, LOC105947556, LOC116407558, LOC116408365, LOC108644458, LOC101731350, LOC116407931, LOC100495931, LOC116408230, LOC100494780, XB5960628, LOC100494464, LOC100493962, XB5729975, LOC100489379, LOC116408247, LOC116408941, trim14, LOC116408243,
LOC105945624, LOC105947078, LOC105947074, LOC101730305, trim39l.3, LOC101732105, LOC100486775, LOC101732705, LOC116407621, LOC100489864, LOC105945814, LOC108644814, LOC116408935, LOC116408236, trim47, LOC100488861, XB5998702, LOC100498172, MGC79670, stat4, LOC100493150, LOC116407559, LOC108644876, LOC100487072, LOC101733644,
LOC116406862, LOC100490328, LOC116408231, LOC101734966, LOC100497860, LOC116408245, LOC100496318, LOC105945218, LOC100489639, LOC100491920, LOC100496194, LOC116408362, tlr3, trim65, LOC105946032, LOC108645149, XB5729271, LOC100491979, XB5762393, LOC116408238, LOC116408242, LOC101734683, LOC100494585, XB5783657, LOC100491243,
XB5796700, LOC116408364, LOC100491764, LOC100489068

Genes annotated directly: acts upstream of or within, IEA | involved in, IBA (4):
ifnl3 LOC101734074 ifnl3.4 rsad2

Genes annotated directly: involved in, IBA (15):
- LOC116407927 (deoxynucleoside triphosphate triphosphohydrolase SAMHD1-like)
- samhd1 (SAM domain and HD domain 1)
- LOC100489487 (perforin-1)
- sting1 (stimulator of interferon response cGAMP interactor 1)
- mx1 (MX dynamin-like GTPase 1)
- LOC100492973
- LOC101730829 (deoxynucleoside triphosphate triphosphohydrolase SAMHD1-like)
- tlr8 (toll like receptor 8)
- LOC100493300 (perforin-1)
- LOC100493140 (perforin-1)
- tlr9 (toll like receptor 9)
- LOC101732506 (perforin-1)
- tlr7 (toll like receptor 7)
- LOC100495962 (toll-like receptor 8)
- prf1 (perforin 1)

Further genes annotated to more specific terms (18):
dhx15, dhx58, ifih1, ifit1b, ifit5, ifit5 (provisional), LOC100486481, LOC100486954, LOC100487106, LOC100490513, LOC101730243, LOC101735168, LOC105945150, morc3, rigi, trim8, zbp1, zdhhc1
